Organism: Mus musculus
Source: Gene Ontology annotations
Aspect: biological process
Evidence codes: IBA biological aspect of ancestor; IDA direct assay; IEA electronic annotation; IGI genetic interaction; IMP mutant phenotype; ISO sequence orthology; ISS sequence or structural similarity; NAS non-traceable author statement

Genes annotated directly (58):
- Runx1 (runt related transcription factor 1): involved in, IDA PMID:17377532
- Klrk1 (killer cell lectin-like receptor subfamily K, member 1): acts upstream of or within, IDA (positively regulates type II interferon production) PMID:12645935
- F2rl1 (F2R like trypsin receptor 1): involved in, IDA PMID:19494303
- Slc11a1 (solute carrier family 11 (proton-coupled divalent metal ion transporters), member 1): acts upstream of or within, IMP (positively regulates type II interferon production) PMID:18984740
- H2-Q9 (histocompatibility 2, Q region locus 9): acts upstream of or within, IDA PMID:18541714
- Ccr2 (C-C motif chemokine receptor 2): involved in, IMP PMID:14662900
- Il12b (interleukin 12b): acts upstream of or within, IGI with Il18 PMID:15843532; IGI with Il12a PMID:15843532; IMP PMID:16949315; IDA (positively regulates type II interferon production) PMID:21444916; 1 more | involved in, IEA; ISO
- Havcr2 (hepatitis A virus cellular receptor 2): involved in, IMP PMID:24567532
- Wnt5a (WNT family member 5A): involved in, IMP PMID:16601243
- Ripk2 (receptor (TNFRSF)-interacting serine-threonine kinase 2): acts upstream of or within, IMP (positively regulates type II interferon production) PMID:11894097; IMP (positively regulates type II interferon production) PMID:11894098
- Il2 (interleukin 2): acts upstream of or within, IDA PMID:17213291
- Sash3 (SAM and SH3 domain containing 3): acts upstream of or within, IMP (positively regulates type II interferon production) PMID:16227612
- H2-M3 (histocompatibility 2, M region locus 3): acts upstream of or within, IMP PMID:16476767
- Cd160 (CD160 antigen): involved in, IMP PMID:25711213
- Abl2 (ABL proto-oncogene 2, non-receptor tyrosine kinase): acts upstream of or within, IGI with Abl1 (occurs in T cell) PMID:18025176 | involved in, IEA
- Nras (Nras proto-oncogene, GTPase): acts upstream of or within, IMP PMID:21444916
- Cyrib (CYFIP related Rac1 interactor B): involved in, IDA PMID:22522492
- Ticam2 (TIR domain containing adaptor molecule 2): involved in, IMP PMID:22685567
- Il18 (interleukin 18): acts upstream of or within, IDA (positively regulates type II interferon production) PMID:10227969; IDA (positively regulates type II interferon production) PMID:11894097; IDA (positively regulates type II interferon production) PMID:11894098; IDA PMID:15843532; 2 more | involved in, IMP PMID:11907086; IEA; ISO
- Fadd (Fas associated via death domain): involved in, IMP PMID:21876153
- Pycard (PYD and CARD domain containing): involved in, IMP PMID:21892172
- Klre1 (killer cell lectin-like receptor family E member 1): acts upstream of or within, IDA (positively regulates type II interferon production) PMID:14707119
- Cd226 (CD226 antigen): acts upstream of or within, IMP (occurs in natural killer cell) PMID:24658051
- Bcl3 (B cell leukemia/lymphoma 3): acts upstream of or within, IMP (positively regulates type II interferon production) PMID:16790793
- Mir21a (microRNA 21a): acts upstream of or within, IMP PMID:22517757
- Hspd1 (heat shock protein 1 (chaperonin)): acts upstream of or within, IDA (positively regulates type II interferon production) PMID:15371451; IDA (positively regulates type II interferon production) PMID:17164250; IGI with Ifnar1 (positively regulates type II interferon production) PMID:17164250; ISO | involved in, IDA PMID:17164250; IBA; ISO
- Slamf1 (signaling lymphocytic activation molecule family member 1): involved in, IDA PMID:9126961
- Abl1 (Abl proto-oncogene 1, non-receptor tyrosine kinase): acts upstream of or within, IGI with Abl2 (occurs in T cell; positively regulates type II interferon production) PMID:18025176 | involved in, IEA
- Carmil2 (capping protein regulator and myosin 1 linker 2): acts upstream of or within, IMP PMID:23793062
- Cd14 (CD14 antigen): involved in, IMP PMID:24380872
- Crtam (cytotoxic and regulatory T cell molecule): involved in, IMP PMID:18329370
- Hras (Hras proto-oncogene, GTPase): acts upstream of or within, IMP PMID:21444916
- Raet1b (retinoic acid early transcript beta): acts upstream of or within, IDA PMID:12645935
- Ifnar1 (interferon (alpha and beta) receptor 1): acts upstream of or within, IGI with Hspd1 (positively regulates type II interferon production) PMID:17164250
- Tlr4 (toll-like receptor 4): involved in, IMP PMID:18203139
- Isl1 (ISL1 transcription factor, LIM/homeodomain): involved in, IDA PMID:22727192
- Il12a (interleukin 12a): acts upstream of or within, IGI with Il18 PMID:15843532; IGI with Il12b PMID:15843532; IDA (positively regulates type II interferon production) PMID:21444916; IGI with Il12b (positively regulates type II interferon production) PMID:9348310 | involved in, IEA; ISO
- Tnfrsf13c (tumor necrosis factor receptor superfamily, member 13c): acts upstream of or within, IMP PMID:15368291
- Cebpg (CCAAT/enhancer binding protein gamma): involved in, IMP PMID:10587348
- Mir155 (microRNA 155): acts upstream of or within, IMP PMID:22517757
- Arid5a (AT-rich interaction domain 5A): involved in, IMP PMID:27022145; IMP PMID:27671645
- Tnf (tumor necrosis factor): acts upstream of or within, IGI with Lta (positively regulates type II interferon production) PMID:9834074
- Il21 (interleukin 21): acts upstream of or within, IDA (positively regulates type II interferon production) PMID:14764669
- Irf8 (interferon regulatory factor 8): acts upstream of or within, IMP (positively regulates type II interferon production) PMID:9348310
- Cd1d1 (CD1d1 antigen): acts upstream of or within, IMP PMID:9133426
- Il27ra (interleukin 27 receptor, alpha): acts upstream of or within, IMP PMID:11057672
- Lta (lymphotoxin A): acts upstream of or within, IGI with Tnf (positively regulates type II interferon production) PMID:9834074
- Tnfsf9 (tumor necrosis factor (ligand) superfamily, member 9): involved in, ISO; IEA
- Cd27 (CD27 antigen): involved in, NAS PMID:11728341
- Zp3 (zona pellucida glycoprotein 3): involved in, IDA PMID:15579591
- Il18r1 (interleukin 18 receptor 1): acts upstream of or within, IMP (positively regulates type II interferon production) PMID:10227969 | involved in, ISS; IBA; IEA; ISO
- Cd3e (CD3 antigen, epsilon polypeptide): acts upstream of or within, IDA (positively regulates type II interferon production) PMID:11894097
- Ulbp1 (UL16 binding protein 1): acts upstream of or within, IDA PMID:12645935
- Tnfsf4 (tumor necrosis factor (ligand) superfamily, member 4): involved in, IMP PMID:18713990; ISO
- Il1r1 (interleukin 1 receptor, type I): involved in, ISS; ISO
- Flt3 (FMS-like tyrosine kinase 3): acts upstream of or within, IMP PMID:20457904
- Scrib (scribbled planar cell polarity): involved in, IMP PMID:18329370
- Slc7a5 (solute carrier family 7 (cationic amino acid transporter, y+ system), member 5): acts upstream of, ISO

Genes annotated directly: involved in, IEA; ISO (9):
Cd2, Cd276, Fzd5, Il12rb2, Il23a, Il23r, Il27, Txk, Zfpm1

Genes annotated directly: involved in, ISO (11):
- Clec7a (C-type lectin domain family 7, member a)
- Pde4b (phosphodiesterase 4B, cAMP specific)
- Cd40lg (CD40 ligand)
- Jak2 (Janus kinase 2)
- Cd244a (CD244 molecule A)
- Tyk2 (tyrosine kinase 2)
- Ptpn22 (protein tyrosine phosphatase, non-receptor type 22 (lymphoid))
- App (amyloid beta precursor protein)
- Slamf6 (SLAM family member 6)
- Pde4d (phosphodiesterase 4D, cAMP specific)
- Il12rb1 (interleukin 12 receptor, beta 1)

Genes annotated directly: involved in, ISS; IEA; ISO (6):
Il1b, Isg15, Tlr3, Tlr7, Tlr8, Tlr9

GO term: positive regulation of type II interferon production
Any process that activates or increases the frequency, rate, or extent of interferon-gamma production. Interferon-gamma is also known as type II interferon.
Identifier: GO:0032729
Synonyms: positive regulation of interferon-gamma production; up regulation of interferon-gamma production; up-regulation of interferon-gamma production; upregulation of interferon-gamma production
Parent terms: is a positive regulation of cytokine production; is a regulation of type II interferon production
Regulates: positively regulates type II interferon production
